# ACU codon-amino acid adaptor activity

Organism: Nakaseomyces glabratus CBS 138
Source: Gene Ontology annotations
Aspect: molecular function
Evidence codes: ISM sequence model

A triplet codon-amino acid adaptor activity that recognizes an ACU codon.

Genes annotated directly (9):
- tT(AGU)1 (tRNA-Thr): enables, ISM PMID:9023104
- tT(AGU)2 (tRNA-Thr): enables, ISM PMID:9023104
- tT(AGU)3 (tRNA-Thr): enables, ISM PMID:9023104
- tT(AGU)4 (tRNA-Thr): enables, ISM PMID:9023104
- tT(AGU)5 (tRNA-Thr): enables, ISM PMID:9023104
- tT(AGU)6 (tRNA-Thr): enables, ISM PMID:9023104
- tT(AGU)7 (tRNA-Thr): enables, ISM PMID:9023104
- tT(AGU)8 (tRNA-Thr): enables, ISM PMID:9023104
- tT(AGU)9 (tRNA-Thr): enables, ISM PMID:9023104

Identifier: GO:0033437
Synonyms: ACT codon-amino acid adaptor activity
Parent terms: is a triplet codon-amino acid adaptor activity
